Organism: Schizosaccharomyces pombe
Source: PomBase single-locus phenotype annotations

Genes whose perturbation gives this phenotype (3):
- mei2 (RNA-binding protein Mei2): mei2delta (deletion, microscopy) PMID:30089908
- shk2 (PAK-like kinase Shk2): shk2delta (deletion, microscopy) PMID:30089908
- ste7 (meiosis specific arrestin family membrane adaptor Ste7): sms1-22A (amino_acid_mutation, Not assayed or wild type, microscopy) PMID:41844616

Phenotype: abnormal mating between three cells
A cellular process phenotype in which one cell mates with two partners, leading to the fusion of three cells. The resulting zygote can then undergo sporulation to form an ascus containing more than four spores.
Identifier: FYPO:0006669
Synonyms: abnormal conjugation between three cells; abnormal mating among three cells
Parent terms: is a abnormal mating
